# Sodium oxalate

Organism: Homo sapiens
Source: DSigDB
Evidence: text mining of abstracts

Genes named with it (30):
- ALB (albumin): PMID 22148255, 24631747, 24036974, 20167571, 22089693, 23435858
- CFB (complement factor B): PMID 24389750, 20075248, 22582629, 24989109, 24679083, 24135788
- GRHPR (glyoxylate and hydroxypyruvate reductase): PMID 23397522, 24597735, 24597735, 21304260, 22486513, 22771891
- PTH (parathyroid hormone): PMID 22995395, 20167571, 20490785, 23940588, 22555482, 21813378
- DECR1 (2,4-dienoyl-CoA reductase 1): PMID 21890677, 23091645, 21079197, 23814275, 21814770, 24956378
- SLC16A10 (solute carrier family 16 member 10): PMID 23933580, 21593449, 23886857, 21170874, 22021714, 23833257
- TSPAN1 (tetraspanin 1): PMID 22573180, 21490138, 22311966, 20160351, 21298488, 22517357
- BBS9 (Bardet-Biedl syndrome 9): PMID 22832547, 22888185, 23611844, 23870544, 23820952, 21953107
- NPHS1 (NPHS1 adhesion molecule, nephrin): PMID 22546802, 23321831, 24460026, 22622395, 23263603, 20025220
- MPO (myeloperoxidase): PMID 21700451, 20235434, 23866620, 24013443, 24505339, 20684658
- PR@: PMID 20571652, 20520894, 22412435, 24677587, 21368405, 23166091
- TRAPPC9 (trafficking protein particle complex subunit 9): PMID 23821183, 22148255, 22137061, 20797580, 22335011
- CXXC1 (CXXC finger protein 1): PMID 24628885, 21822640, 21304258, 24376311, 21304262, 24027592
- SLC7A1 (solute carrier family 7 member 1): PMID 21829351, 22232904, 24246669, 24360074, 20221591, 21061603
- DSC2 (desmocollin 2): PMID 22264675, 24013114, 22242905, 21898624, 23279061
- PLXNA3 (plexin A3): PMID 24688937, 20144971, 23218303, 21036374, 22099686, 24690287
- SNRPB (small nuclear ribonucleoprotein polypeptides B and B1): PMID 23914553, 23318775, 20967440, 19963316, 23816485, 24231329
- LDHA (lactate dehydrogenase A): PMID 23734819, 20036111, 22679747, 20865324, 22557365, 21082285
- CXCR1 (C-X-C motif chemokine receptor 1): PMID 22219818, 23320784, 20435513, 22199608, 22199527, 22219822
- NR4A3 (nuclear receptor subfamily 4 group A member 3): PMID 25079280, 21345583, 24064141, 23764505, 20875924, 20435331
- PRSS3 (serine protease 3): PMID 23411173, 23064525, 23983117, 21495883, 24206684
- SLC26A1 (solute carrier family 26 member 1): PMID 22190686, 22573180, 20219950, 21093948, 20627409, 24384768
- ACKR5 (atypical chemokine receptor 5): PMID 23754513, 21378157, 21378157, 21161647, 21161647, 23435858
- AGT (angiotensinogen): PMID 22319153, 20977670, 21163900, 21163900, 21304258, 24797341
- DNER (delta/notch like EGF repeat containing): PMID 21288531, 20568699, 23646676, 23318775, 20568701
- SOD1 (superoxide dismutase 1): PMID 23270224, 24767115, 23252459, 23252459, 21965568
- CYLD (CYLD lysine 63 deubiquitinase): PMID 23480232, 25079280, 24866869, 22849190, 24763363, 24757966
- ATP8A2 (ATPase phospholipid transporting 8A2): PMID 24001814, 20889782, 21414038, 21047668, 22788907, 22340565
- HAO1 (hydroxyacid oxidase 1): PMID 22342614, 21458484, 24956378, 20163845, 24996905, 24996905
- GPX1 (glutathione peroxidase 1): PMID 20865324, 21082285, 24360074, 23723654, 24454318, 21108581
